Organism: Homo sapiens
Source: Alliance of Genome Resources disease annotations
Evidence codes: IAGP association of genotype and phenotype; IEA electronic annotation

Associated genes (1):
- AIPL1 (AIP like 1 HSP90 co-chaperone): implicated, IAGP | implicated via orthology, IEA based on Aipl1 (Mmu)

Disease: Leber congenital amaurosis 4
A Leber congenital amaurosis that is characterized by a relatively severe phenotype, with maculopathy and marked bone-spicule pigmentary retinopathy in most and keratoconus and cataract in a large subset and that has material basis in mutation in the AIPL1 gene on chromosome 17p13.
Identifier: DOID:0110332
Synonyms: amaurosis congenita of Leber, 4; LCA4; Leber congenital amaurosis, type 4
Parent terms: is a autosomal recessive disease; is a Leber congenital amaurosis
